GO term: negative adaptation of signaling pathway
Species: Caenorhabditis elegans
Database: Gene Ontology annotations
Description: The negative regulation of a signal transduction pathway in response to a stimulus upon prolonged exposure to that stimulus.
Identifier: GO:0022401
Synonyms: negative adaptation of signal transduction pathway; negative adaptation of signalling pathway
Parent terms: is a negative regulation of signal transduction; is a adaptation of signaling pathway
Child terms with annotated genes: desensitization of G protein-coupled receptor signaling pathway (2)
Aspect: biological process
Evidence codes: IMP mutant phenotype

Genes annotated directly (2):
- odr-7 (Nuclear hormone receptor family member odr-7): involved in, IMP PMID:15938711
- ttx-3 (LIM/homeobox protein ttx-3): involved in, IMP PMID:15938711

Further genes annotated to more specific terms (2):
- arr-1 (Beta-arrestin arr-1)
- grk-1 (G protein-coupled receptor kinase 1)
